Organism: Canis lupus familiaris
Source: Gene Ontology annotations
Aspect: biological process
Evidence codes: IBA biological aspect of ancestor; IEA electronic annotation

Genes annotated directly (3):
- SLC32A1 (solute carrier family 32 member 1): involved in, IBA
- SLC6A17 (solute carrier family 6 member 17): involved in, IBA; IEA
- SLC36A2 (solute carrier family 36 member 2): involved in, IBA; IEA

Genes annotated directly: involved in, IEA (5):
- SLC6A20 (solute carrier family 6 member 20)
- SLC38A5 (solute carrier family 38 member 5)
- SLC36A1 (solute carrier family 36 member 1)
- SLC7A10 (solute carrier family 7 member 10)
- SLC7A8 (solute carrier family 7 member 8)

Further genes annotated to more specific terms (4):
SLC6A14, SLC6A7, SLC25A38, SLC6A5

GO term: glycine transport
The directed movement of glycine, aminoethanoic acid, into, out of or within a cell, or between cells, by means of some agent such as a transporter or pore.
Identifier: GO:0015816
Parent terms: is a neutral amino acid transport; is a carboxylic acid transport; is a nitrogen compound transport
Child terms with annotated genes: glycine import across plasma membrane (4); glycine import into mitochondrion (1)
